fucose-1-phosphate guanylyltransferase activity
Caenorhabditis elegans, Gene Ontology annotations

Catalysis of the reaction: beta-L-fucose 1-phosphate + GTP + H+ = diphosphate + GDP-beta-L-fucose.

Identifier: GO:0047341
Synonyms: GTP:fucose-1-phosphate guanylyltransferase activity
Parent terms: is a guanylyltransferase activity
Aspect: molecular function
Evidence codes: IBA biological aspect of ancestor

Genes annotated directly (1):
- K03H1.13 (GDP-fucose pyrophosphorylase domain-containing protein): enables, IBA
